positive regulation of intrinsic apoptotic signaling pathway by p53 class mediator (GO:1902255)
Mus musculus, miEAA, GO Annotations indirect mature

microRNAs (6):
- mmu-miR-122-5p
- mmu-let-7c-5p
- mmu-miR-709
- mmu-miR-425-5p
- mmu-miR-449a-5p
- mmu-miR-451a
